Organism: Rattus norvegicus
Source: Rat Genome Database disease ontology annotations
Evidence codes: ISO sequence orthology

Genes annotated directly (1):
- Gfi1b (growth factor independent 1B transcriptional repressor): ISO from CTD; ISO from OMIM; ISO from ClinVar PMID:20861919

Disease: platelet-type bleeding disorder 17
A blood platelet disease characterized by autosomal dominant inheritance of increased bleeding tendency, gray platelets, thrombocytopenia, thrombasthenia, abnormal megakaryocytes, decreased or absent alpha-granules in platelets, and myelofibrosis that has material basis in heterozygous mutation in the GFI1B gene on chromosome 9q34.
Identifier: DOID:0111049
Synonyms: BDPLT17; GFI1B-RELATED CONDITION; hereditary thrombasthenia-thrombocytopenia
Parent terms: is a autosomal dominant disease; is a thrombocytopenia; is a blood platelet disease; is a Inherited Blood Coagulation Disease
